Organism: Mus musculus
Source: MSigDB 2026.2.Mm, Mammalian Phenotype Ontology

Members (5):
Gt(ROSA)26Sor, Hjv, Fxn, Slc40a1, F10

Gene list: MP_INCREASED_HEART_IRON_LEVEL
increase in the amount of iron present in the heart tissue
Exact source: MP:0020367
